Set: small ribosomal subunit (GO:0015935)
Organism: Caenorhabditis elegans
Source: WormEnrichr library GO Cellular Component 2018
Set type: genes annotated to a Gene Ontology cellular component

Genes (36):
- rack-1 (Small ribosomal subunit protein RACK1)
- rps-21 (Small ribosomal subunit protein eS21)
- mrps-9 (Small ribosomal subunit protein uS9m)
- eif-2A (Eukaryotic translation initiation factor 2A)
- rps-20 (Small ribosomal subunit protein uS10)
- rps-15A (Ribosomal Protein, Small subunit)
- rps-11 (Small ribosomal subunit protein uS17)
- C48B6.2 (U3 small nucleolar ribonucleoprotein imp3)
- rps-29 (Small ribosomal subunit protein uS14)
- rps-12 (Small ribosomal subunit protein eS12)
- mrps-14 (Small ribosomal subunit protein uS14m)
- rps-5 (Small ribosomal subunit protein uS7)
- mrps-18.C (28S ribosomal protein S18c, mitochondrial)
- eif-2D (SUI1 domain-containing protein)
- rps-18 (Small ribosomal subunit protein uS13)
- rps-3 (Small ribosomal subunit protein uS3)
- mrps-5 (Small ribosomal subunit protein uS5m)
- rps-15 (Small ribosomal subunit protein uS19)
- rps-23 (Small ribosomal subunit protein uS12)
- rps-10 (Plectin/eS10 N-terminal domain-containing protein)
- rps-28 (Small ribosomal subunit protein eS28)
- rps-16 (Small ribosomal subunit protein uS9)
- rps-19 (Small ribosomal subunit protein eS19)
- rps-7 (Small ribosomal subunit protein eS7)
- mrps-16 (Small ribosomal subunit protein bS16m)
- C11D2.7 (PUA domain-containing protein)
- rps-26 (Small ribosomal subunit protein eS26)
- rpsa-1 (Small ribosomal subunit protein uS2)
- iglr-2 (Immunoglobulin domain and leucine-rich repeat-containing protein 2)
- rps-14 (Small ribosomal subunit protein uS11)
- rps-27 (Small ribosomal subunit protein eS27)
- rps-8 (Small ribosomal subunit protein eS8)
- rps-4 (Small ribosomal subunit protein eS4)
- rps-2 (Small ribosomal subunit protein uS5)
- rps-9 (Small ribosomal subunit protein uS4)
- rps-13 (Small ribosomal subunit protein uS15)
